Cell type: Central memory T cell, Stomach, Gastric Cancer
Species: Homo sapiens
Database: CellMarker 2.0
Cell Ontology: CL:0000813
Papers: Immune Landscape of Gastric Carcinoma Tumor Microenvironment Identifies a Peritoneal Relapse Relevant Immune Signature. Frontiers in immunology 2021 (PMID 34054812) | Single-cell RNA sequencing reveals a pro-invasive cancer-associated fibroblast subgroup associated with poor clinical outcomes in patients with gastric cancer. Theranostics 2022 (PMID 34976204)
Tissue: Stomach
Condition: Gastric Cancer

Marker genes (31):
- CYLD (CYLD lysine 63 deubiquitinase): experiment (PMID 34054812)
- TRAF3IP3 (TRAF3 interacting protein 3): experiment (PMID 34054812)
- TXLNGY (taxilin gamma Y-linked (pseudogene)): reported as CYorf15B; experiment (PMID 34054812)
- NEFL (neurofilament light chain): experiment (PMID 34054812)
- POLR2J2 (RNA polymerase II subunit J2): experiment (PMID 34054812)
- PHC3 (polyhomeotic homolog 3): experiment (PMID 34054812)
- AQP3 (aquaporin 3 (Gill blood group)): experiment (PMID 34054812)
- PCM1 (pericentriolar material 1): experiment (PMID 34054812)
- IFT38 (intraflagellar transport 38): experiment (PMID 34054812)
- CCR7 (C-C motif chemokine receptor 7): experiment (PMID 34976204)
- SLC7A6 (solute carrier family 7 member 6): experiment (PMID 34054812)
- USP9Y (ubiquitin specific peptidase 9 Y-linked): experiment (PMID 34054812)
- KLF12 (KLF transcription factor 12): experiment (PMID 34054812)
- FYB1 (FYN binding protein 1): reported as FYB; experiment (PMID 34054812)
- TIMM8A (translocase of inner mitochondrial membrane 8A): experiment (PMID 34054812)
- REPS1 (RALBP1 associated Eps domain containing 1): experiment (PMID 34054812)
- HNRNPH1 (heterogeneous nuclear ribonucleoprotein H1): reported as HNRPH1; experiment (PMID 34054812)
- NFATC3 (nuclear factor of activated T cells 3): experiment (PMID 34054812)
- CASP8 (caspase 8): experiment (PMID 34054812)
- N4BP2L2-IT2 (N4BPL2 intronic transcript 2): reported as CG030; experiment (PMID 34054812)
- TXK (TXK tyrosine kinase): experiment (PMID 34054812)
- CREBZF (CREB/ATF bZIP transcription factor): experiment (PMID 34054812)
- CEP68 (centrosomal protein 68): experiment (PMID 34054812)
- STX16 (syntaxin 16): experiment (PMID 34054812)
- DOCK9 (dedicator of cytokinesis 9): experiment (PMID 34054812)
- KMT2A (lysine methyltransferase 2A): reported as MLL; experiment (PMID 34054812)
- PCNX1 (pecanex 1): reported as PCNX; experiment (PMID 34054812)
- MAP3K1 (mitogen-activated protein kinase kinase kinase 1): experiment (PMID 34054812)
- CDC14A (cell division cycle 14A): experiment (PMID 34054812)
- ATM (ATM serine/threonine kinase): experiment (PMID 34054812)
- RPP38 (ribonuclease P/MRP subunit p38): experiment (PMID 34054812)
